Organism: Arabidopsis thaliana
Source: Gene Ontology annotations
Aspect: molecular function
Evidence codes: IEA electronic annotation

Genes annotated directly (2):
- TRA2 (Aldolase-type TIM barrel family protein): enables, IEA
- AT1G12230 (Aldolase superfamily protein): enables, IEA

GO term: transaldolase activity
Catalysis of the reaction: sedoheptulose 7-phosphate + D-glyceraldehyde 3-phosphate = D-erythrose 4-phosphate + D-fructose 6-phosphate.
Identifier: GO:0004801
Synonyms: sedoheptulose-7-phosphate:D-glyceraldehyde-3-phosphate glyceronetransferase activity
Parent terms: is a transketolase or transaldolase activity
